Organism: Mus musculus
Source: TFLink, small-scale evidence

Targets (2):
- Sod2 (superoxide dismutase 2, mitochondrial): inferred by curator [TRRUST]; PMID 23834335, 29087512
- Mdm2 (MDM2 proto-oncogene): inferred by curator [TRRUST]; PMID 17234782, 29087512

Transcription factor: Fus (fused in sarcoma)
